bradykinin receptor activity
Danio rerio, Gene Ontology annotations

Combining with bradykinin to initiate a change in cell activity.

Identifier: GO:0004947
Parent terms: is a G protein-coupled peptide receptor activity
Aspect: molecular function
Evidence codes: IBA biological aspect of ancestor; IDA direct assay; IEA electronic annotation; IMP mutant phenotype

Genes annotated directly (3):
- bdkrb1 (bradykinin receptor B1): enables, IDA PMID:12049646; IMP PMID:15891034; IEA; IBA
- bdkrb2 (bradykinin receptor B2): enables, IEA
- si:dkey-63b1.1 (si:dkey-63b1.1): enables, IEA; IBA
